Organism: Candidozyma auris
Source: Gene Ontology annotations
Aspect: molecular function
Evidence codes: IEA electronic annotation

Genes annotated directly (1):
- B9J08_002917: enables, IEA

GO term: histone H4K16 deacetylase activity, NAD-dependent
Catalysis of the reaction: histone H4 N6-acetyl-L-lysine (position 16) + NAD+ + H2O = histone H4 L-lysine (position 16) + 2''-O-acetyl-ADP-D-ribose + nicotinamide. This reaction transfers an acetyl group attached to a lysine residue in H4K16 to NAD, producing nicotinamide.
Identifier: GO:0046970
Synonyms: NAD-dependent histone deacetylase activity (H4-K16 specific); NAD-dependent histone H4-K16 deacetylase activity; NAD-dependent histone H4K16 deacetylase activity
Parent terms: is a histone deacetylase activity, NAD-dependent; is a histone H4K deacetylase activity
